Organism: Homo sapiens
Source: Enrichr library ENCODE Histone Modifications 2015
Set type: genes marked by a histone modification in a cell type, from ChIP-seq
Resource: http://genome.ucsc.edu/ENCODE/downloads.html

Genes (2000):
AASDHPPT, ABCB7, ABCB8, ABCF2, ABHD11, ABHD2, ABT1, ABTB1, ACAD9, ACADS, ACAT2, ACIN1, ACOT1, ACP2, ACTG1, ACTL7A, ACTRT3, ACVR2A, ACY3, ADAM15, ADAM17, ADAMTS15, ADAMTSL1, ADAT2, ADISSP,
ADPRH, ADPRM, AFAP1L1, AFG3L2, AFTPH, AGFG2, AGO2, AGPAT5, AGR2, AHCTF1, AHSA1, AHSA2P, AIFM1, AIG1, AIMP2, AIP, AKAP7, AKIRIN2-AS1, AKR7A2, AKT3, ALDH1L1, ALG11, ALG8, ALKBH2, ALKBH4,
ALKBH7, AMER1, AMMECR1L, AMZ2P1, ANAPC1, ANAPC7, ANKIB1, ANKK1, ANKMY2, ANKRA2, ANKRD13D, ANKRD16, ANKRD17, ANKRD18A, ANKRD31, ANKRD34A, ANKRD40, ANKRD49, ANKRD53, ANKZF1, ANO10, ANXA7, AP1AR, AP1S3, AP3M2,
AP3S1, AP4B1, AP5B1, AP5M1, AP5Z1, APAF1, APEH, APEX2, APH1B, APMAP, APOL6, APOM, ARAP1, AREL1, ARFIP1, ARFIP2, ARG2, ARGLU1, ARHGAP11A, ARHGAP12, ARHGAP22, ARHGAP26, ARHGAP27, ARHGAP32, ARHGAP40,
ARHGDIB, ARHGEF11, ARHGEF3, ARHGEF37, ARID4B, ARL14, ARL2, ARL2-SNX15, ARL5B, ARL6, ARL6IP6, ARMC2, ARMC3, ARMC6, ARSK, ASAP1, ASB3, ASB7, ASH2L, ASPHD1, ASPSCR1, ASTE1, ATF6, ATG10, ATG14,
ATG2A, ATG9A, ATOSA, ATP11A, ATP12A, ATP13A1, ATP23, ATP2C1, ATP5ME, ATP5PB, ATP6AP2, ATP6V0D2, ATP6V0E2, ATP6V1E1, ATR, ATRIP, ATXN7L1, AUNIP, AUP1, AVPI1, AZIN2, B3GALT2, B9D1, B9D2, BACH1,
BAG2, BANF2, BBOX1, BBS4, BBS9, BCAS3, BCAT2, BCL2, BCL2L12, BCL2L13, BCO2, BCS1L, BDKRB2, BEX4, BICRA, BIRC3, BLM, BLNK, BLOC1S3, BMERB1, BMF, BMP2K, BMS1P4, BOK-AS1, BOLA3,
BOLA3-DT, BORA, BORCS7, BORCS7-ASMT, BPHL, BRF1, BRPF3, BSCL2, BSDC1, BSN-DT, BTBD6, BTD, BTN3A1, BTN3A2, BUB1, C11ORF48, C11orf52, C12orf42, C14orf119, C14orf93, C16orf46, C19orf44, C1GALT1C1, C1orf174, C1orf216,
C1orf220, C1QTNF2, C1QTNF6, C1R, C22orf23, C2CD2L, C2CD3, C5orf22, C5orf63, C6orf52, C8orf33, C8orf48, C9orf163, C9orf78, CACFD1, CALCRL, CAMKMT, CAMTA2, CAPG, CAPS2, CAPZA1, CARD16, CARD8-AS1, CARMIL1, CASP8AP2,
CASTOR1, CASTOR3P, CBY1, CCDC102A, CCDC110, CCDC122, CCDC124, CCDC15, CCDC157, CCDC163, CCDC169, CCDC169-SOHLH2, CCDC184, CCDC24, CCDC28A, CCDC28B, CCDC34, CCDC38, CCDC57, CCDC82, CCNK, CCNL2, CCS, CCSAP, CCT6A2P,
CD24, CD83, CD8A, CDC23, CDC42SE1, CDCA7, CDIN1, CDK11A, CDK11B, CDK19, CDKL1, CDKL2, CDKN2A, CDKN2D, CDON, CDPF1, CEACAM1, CELSR2, CENATAC, CENPH, CENPK, CENPQ, CEP135, CEP162, CEP170B,
CEP250, CEP44, CEP57, CEP70, CEP72, CEP83, CEP89, CERS2, CERS5, CETN3, CFAP119, CFAP210, CFAP263, CFAP299, CFAP68, CFAP73, CFAP77, CFAP97, CGAS, CHAMP1, CHCHD5, CHCHD6, CHERP, CHKB, CHKB-CPT1B,
CHST6, CHST7, CHTF8, CIAO1, CIAPIN1, CIMAP3, CIPC, CIRBP-AS1, CKAP2, CLASP1, CLBA1, CLCF1, CLDN23, CLDN4, CLEC16A, CLEC2B, CLEC9A, CLP1, CLPTM1L, CLXN, CMC1, CMPK2, CMSS1, CMTM7, CNIH1,
CNNM2, CNOT8, CNOT9, CNTF, CNTNAP1, COA1, COA5, COA6, COA7, COIL, COL4A2, COL6A1, COMMD10, COMMD5, COPB1, COPB2, COPG1, COPS2, COPS7A, COQ10A, COQ9, CORO7, CORO7-PAM16, CPAP, CPEB4,
CPLANE2, CPSF2, CRACDL, CREBBP, CRELD1, CRELD2, CRIPT, CRY2, CS, CSGALNACT1, CSGALNACT2, CSPG4, CSTF2, CTDP1, CTH, CTNS, CTU1, CUTC, CWC22, CXCL1, CYB561D2, CYB5D2, CYBC1, CYBRD1, CYP39A1,
CYRIB, DAD1, DCAF13, DCAF6, DCK, DCPH1, DCTN5, DCTN6, DDX51, DDX54, DDX59, DEAF1, DEDD, DELE1, DEMA1, DENND2B, DENND6B, DEPDC1B, DEPDC5, DERL2, DGUOK, DHCR7, DHX29, DHX35, DHX57,
DHX58, DIAPH3, DIDO1, DLL1, DLX2, DMAC2L, DMC1, DMXL1, DNAAF11, DNAAF4-CCPG1, DNAAF5, DNAH12, DNAH6, DNAH7, DNAI3, DNAJA1, DNAJB2, DNAJB5, DNAJC10, DNAJC17, DNAJC18, DNAJC19, DNAJC24, DNAJC27, DNAJC27-AS1,
DNAL1, DOLK, DPH3, DPH5, DPM1, DPY19L3, DPY19L4, DTNA, DTWD1, DTX3L, DUSP23, DVL1, DXO, DYNC2I2, DYNLRB2, DYNLT1, DYRK1A, DZANK1, DZIP3, ECD, ECE1, EDAR, EDEM2, EDEM3, EEF1AKMT2,
EEF1DP3, EEIG2, EFCAB6, EFCAB7, EFHD1, EGR3, EHMT1, EID3, EIF2S1, EIF3I, EIF4ENIF1, ELF3, ELL3, ELOB, ELP4, EMC3, EMC4, EMC6, EMD, EME1, EMG1, EML5, EMSY, ENDOG, ENDOV,
ENHO, ENO4, ENOX1, ENTPD3, ENTPD3-AS1, ENTPD7, EOLA1, EPC2, EPHA4, EPOP, EPS8L1, EPSTI1, ERC1, ERCC6, ERCC6L2-AS1, ERICH6, ERLEC1, ERLIN1, ERMARD, ERP29, ERP44, ESR1, ESRP1, ESRP2, ETNK2,
EXO1, EXO5, EXOC5, FABP5P3, FAF2, FAH, FAHD2A, FAM114A2, FAM149B1, FAM156A, FAM161B, FAM167A, FAM171B, FAM185A, FAM227B, FAM229B, FAM24B, FAM24B-CUZD1, FAM3A, FAM47E-STBD1, FAM86FP, FAM91A1, FANCD2, FASTK, FAXC,
FBXO10, FBXO16, FBXO3, FBXO38, FBXO45, FBXO48, FBXW8, FBXW9, FCF1, FCHO2, FCSK, FGF14-IT1, FHIP1A, FHIP1B, FIBIN, FKBP1B, FKBP7, FKRP, FKTN, FLI1, FLJ30679, FLT3LG, FLVCR2, FMO5, FNTA,
FOXD2, FPGT, FPGT-TNNI3K, FRAT1, FRMPD4, FSAF1, FSIP2, FTSJ3, FUT2BP, FZD3, G0S2, GAB1, GABPB1-IT1, GABRA2, GALNT10, GARIN5A, GART, GAS1, GATC, GBP6, GCN1, GDAP2, GDNF, GET3, GFM2,
GGT1, GIMAP2, GIN1, GLIPR1L1, GLMN, GLMP, GLOD4, GLT8D1, GLTPD2, GLYCTK, GLYR1, GMPPA, GMPPB, GMPR2, GNA13, GNL3, GNMT, GNPDA1, GNPTG, GNS, GOLGA1, GOLGA2, GOLGA3, GOLGA5, GOLM2,
GORAB, GOT1, GPALPP1, GPAM, GPATCH4, GPR3, GPR37, GPR39, GPR63, GPRC5C, GRB14, GRIPAP1, GRK3, GRPEL1, GRWD1, GSAP, GSK3A, GSTM4, GSTT1, GTF2F1, GTF2H1, GTF2H2C, GTF2H2C_2, GTF3C1, GTF3C5,
GTPBP10, GTPBP4, GUSBP1, GUSBP5, GYS1, H2AC17, H2AC20, H2BC14, H2BC18, H2BC8, H4C8, HACD1, HACL1, HAP1, HAPLN3, HARS1, HARS2, HASPIN, HAUS8, HAX1, HBEGF, HCG11, HDAC1, HDAC5, HDAC6,
HDHD2, HEATR5B, HEBP1, HECTD2, HERC5, HEXA-AS1, HEXIM2, HIGD2B, HILPDA, HIVEP2, HLA-L, HLCS, HMBOX1, HP1BP3, HPGD, HPS5, HRH1, HS2ST1, HS3ST1, HSD17B11, HSD17B7, HSD17B7P2, HSD52, HSDL2, HSPA1L,
HSPA4, HTR7P1, HYAL3, HYDIN, IBTK, ICE1, IDH3B, IDH3G, IDUA, IFI6, IFIH1, IFIT1, IFIT2, IFITM10, IFNLR1, IFT122, IFT56, IGF2BP3, IGFBP3, IGFBP7, IK, IL11RA, IL17D, IL1RAPL2, IL6,
IL7R, IMMP1L, IMPDH1, INAVA, INCA1, ING2, INO80, INPP4B, INPP5J, INTS14, INTS15, INTS4, INTU, IPMK, IPO13, IQCB1, IQCC, IQUB, IRAK4, IRF6, IRX3, ISCA1, ISG15, IST1, ISY1,
ISY1-RAB43, ITGA1, ITGA10, ITGBL1, ITSN1, IWS1, JAK2, JAZF1-AS1, JDP2, JMJD4, JMJD6, JOSD2, JPH2, JUNB, KAT6A, KATNB1, KBTBD3, KCMF1, KCNN4, KCTD10, KCTD13, KCTD21, KDELR3, KIAA0513, KIAA0753,
KIAA1586, KIF14, KIF24, KIF6, KIF9, KLC4, KLHDC8B, KLHL18, KLHL5, KMO, KMT5A, KNOP1, KPTN, KRAS, KRT10-AS1, KRT23, KRT8, KRTAP21-3, KSR1, LAMA3, LAPTM4B, LARP7, LAYN, LCE1E, LCMT1,
LENG1, LETM1, LGALS3BP, LHX6, LIMA1, LIN52, LIN7B, LINC-PINT, LINC00052, LINC00235, LINC00479, LINC00518, LINC01546, LINC01816, LINC02872, LIPT1, LIPT2, LOC100009676, LOC100128252, LOC100129427, LOC100130557, LOC100130855, LOC100130987, LOC100130992, LOC100131655,
LOC100132273, LOC100132352, LOC100132707, LOC100133957, LOC100134713, LOC100271836, LOC100287765, LOC100288069, LOC100288428, LOC100288846, LOC100289511, LOC100294362, LOC100499227, LOC100505666, LOC100505678, LOC100505681, LOC100505687, LOC100505715, LOC100505839, LOC100505894, LOC100505933, LOC100506233, LOC100506368, LOC100506686, LOC100506844,
LOC100507156, LOC100507462, LOC100507589, LOC100652739, LOC144486, LOC145216, LOC152217, LOC152225, LOC201651, LOC219347, LOC220729, LOC255130, LOC283392, LOC283481, LOC284023, LOC284385, LOC284648, LOC285074, LOC285540, LOC339803, LOC340037, LOC344967, LOC375190, LOC387723, LOC388630,
LOC389765, LOC391322, LOC399815, LOC400657, LOC400891, LOC401109, LOC401397, LOC401431, LOC440600, LOC595101, LOC641298, LOC642846, LOC642852, LOC643542, LOC643650, LOC646762, LOC646851, LOC646999, LOC647323, LOC728084, LOC729234, LOC729852, LOC730101, LOC92249, LOC96610,
LPAR2, LPCAT4, LPP-AS2, LRIG1, LRPPRC, LRRC1, LRRC14, LRRC40, LRRC42, LRRC4C, LRRC73, LRRIQ3, LRWD1, LSM7, LSR, LTAP1, LYAR, LYRM2, LYRM4, LYRM7, LZTR1, M6PR, MACF1, MACO1, MAGI2,
MAGI3, MAN2B2, MANEA, MANF, MAOB, MAP1LC3B2, MAP2K2, MAP2K7, MAP3K13, MAP3K7, MARF1, MAST2, MAU2, MBD3, MBD4, MBOAT1, MCEE, MCF2L2, MCFD2, MCM10, MCM5, MCOLN3, MCRS1, MDM2, MDM4,
MEAK7, MED11, MED14, MED16, MED25, MED28, MED7, MED8, MELTF-AS1, METAP1D, METTL1, METTL21A, METTL23, METTL25, METTL26, METTL27, MFAP3, MFSD11, MGME1, MIB2, MICAL1, MICOS10, MICOS10-NBL1, MIF4GD, MIMS1,
MIR135B, MIR30A, MIR3153, MIR3165, MIR3189, MIR3646, MIR3648-1, MIR3687, MIR3978, MIR4280, MIR4449, MIR4479, MIR4523, MIR4645, MIR4651, MIR4687, MIR4700, MIR4710, MIR4738, MIR4767, MIR4784, MIR4792, MIR484, MIR503, MIR574,
MIR583, MIR589, MIR636, MIR647, MIR760, MIR933, MIRLET7I, MIS18A, MISO1, MITF, MLF1, MLLT11, MMAA, MMP7, MMS19, MMUT, MN1, MNS1, MNX1, MOAP1, MOCS2, MON1B, MORN2, MOSPD2, MPHOSPH10,
MPST, MPZL3, MRE11, MRM2, MRM3, MRNIP, MRPL12, MRPL14, MRPL2, MRPL20, MRPL27, MRPL32, MRPL43, MRPL47, MRPL50, MRPL55, MRPL58, MRPL9, MRPS12, MRPS18C, MRPS23, MRPS24, MRPS27, MRPS7, MRPS9,
MRRF, MSH6, MSL3B, MSMO1, MST1R, MT1F, MTERF1, MTERF4, MTF1, MTFR1, MTG2, MTHFD2L, MTIF2, MTIF3, MTMR11, MTOR, MTREX, MTRF1L, MTRFR, MTX1, MVD, MX1, MYL6B, MYLK-AS1, MYO9B,
MYPN, MZT1, NAA15, NAA38, NAA40, NAA50, NAA60, NAA80, NAB1, NAGA, NAP1L2, NAXE, NBPF1, NBR1, NCAPD3, NCBP2, NCKIPSD, NCOA7, NDE1, NDOR1, NDP, NDST2, NDUFA1, NDUFA13, NDUFA2,
NDUFA6, NDUFA9, NDUFAF1, NDUFAF3, NDUFAF4, NDUFAF8, NDUFB11, NDUFB4, NDUFB5, NDUFV3, NECAP1, NEDD8, NEDD8-MDP1, NEK11, NEK9, NELFA, NELFB, NEMP1, NEO1, NEURL4, NFATC2, NFE2L3, NFKBIB, NFS1, NFYA,
NHSL1, NICN1, NIF3L1, NIN, NIPA1, NKX1-2, NLN, NMB, NMI, NMRK1, NMT1, NMU, NOL11, NOL6, NOL7, NOP16, NOSIP, NPAS2, NPAT, NPC2, NPHP4, NPRL2, NPY1R, NQO1, NR2C2,
NR2F1, NRG2, NSA2, NSDHL, NSMCE3, NSUN3, NTPCR, NUCB2, NUCKS1, NUDT1, NUDT16L1, NUDT22, NUDT6, NUF2, NUFIP1, NUP155, NUP188, NUP88, NUP93, NUSAP1, NVL, NXPE3, NXT1, OAF, OAS2,
OASL, OGFOD1, OGFR, OIP5, OPHN1, OR10S1, ORC1, ORC3, ORMDL1, ORMDL2, OSCP1, OSGIN2, OTUB2, OTUD6B, OVOL2, OXLD1, OXSM, PA2G4P4, PACRGL, PAF1, PAK1IP1, PALB2, PALS2, PAM, PAN2,
PAQR3, PARK7, PARP10, PARP14, PARP16, PARPBP, PASK, PATL1, PC, PCBD1, PCBD2, PCCB, PCDHGA1, PCDHGB5, PCGF1, PCID2, PCMTD1, PCNT, PDCD10, PDCD11, PDCD1LG2, PDCD6, PDCD6IP, PDE1C, PDE6D,
PDK3, PDXDC2P, PECR, PEMT, PET100, PEX10, PEX11A, PEX11G, PEX12, PEX13, PEX3, PFKFB3, PGLS, PGM2, PGM2L1, PHAF1, PHB2, PHF11, PHF5A, PHKA2, PHKB, PHLDA2, PHLDB2, PHOSPHO2, PHOSPHO2-KLHL23,
PHRF1, PIF1, PIGA, PIGF, PIGN, PIK3R2, PILRB, PIMREG, PKN3, PLA2G15, PLA2G7, PLA2R1, PLAAT4, PLD1, PLD2, PLEK2, PLEKHH1, PLOD3, PLPP3, PLS1, PMM2, PMS2, PMS2P5, PNISR, PNO1,
PNPLA8, PODNL1, POLDIP2, POLE2, POLE4, POLG2, POLH, POLR1A, POLR2F, POLR2I, POLR3F, POLR3GL, POLRMT, POM121C, POP1, POP4, POP5, POU2F3, PPDPF, PPIC, PPM1J, PPOX, PPP1R42, PPP1R9B, PPP2R3B,
PPP2R3C, PPP2R5B, PPP3CA-DT, PPP6R1, PRC1, PRDM10-DT, PREPL, PRICKLE2, PRIM2, PRKACB, PRKCA, PRKN, PRMT7, PRMT8, PRPF31, PRPF4, PRR13, PRR16, PRR19, PRR7, PRRT1, PRSS12, PSENEN, PSIP1, PSMA2,
PSMA3-AS1, PSMA5, PSMC3IP, PSMC4, PSMG2, PSMG3, PSMG3-AS1, PSRC1, PSTPIP1, PTCD2, PTCD3, PTENP1, PTER, PTGR2, PTN, PTPDC1, PTPN23, PTPRG, PTRH1, PTRH2, PTRHD1, PUS7L, PWP1, PXK, PYCARD,
PYROXD2, QPCTL, QRSL1, QTRT2, R3HDM1, RAB11B, RAB11FIP2, RAB25, RAB27A, RAB2B, RAB33B, RAB40C, RAD1, RAD18, RAD51, RAD51AP1, RAD9A, RAET1K, RAET1L, RALBP1, RALGAPA1, RALGAPB, RANBP1, RANBP2, RAP1GDS1,
RAPGEF6, RARS2, RASSF3, RASSF8, RAVER1, RBBP4, RBBP5, RBFA, RBKS, RBM10, RBM12B-AS1, RBM18, RBM27, RBM34, RBM42, RBM4B, RBM7, RBP1, RCAN1, RCE1, RCN1, RCOR3, RECQL, RELA, RFC2,
RFK, RFWD3, RFX1, RFX3, RGS2, RHOBTB2, RHOV, RHPN1-AS1, RIC8B, RICTOR, RILP, RIMKLB, RIN3, RING1, RMRP, RNASE7, RNF103-CHMP3, RNF130, RNF139, RNF152, RNF181, RNF20, RNF207, RNF213, RNF25,
RNF41, RNH1, RNLS, RNMT, RO60, ROBO4, ROMO1, RORB, RPA1, RPAIN, RPAP2, RPAP3, RPF2, RPIA, RPL32P3, RPL39L, RPP25L, RPS21, RPS23, RPS25, RPS28, RPS5, RPS6KA5, RPS6KB1, RPUSD4,
RRAGC, RRP7BP, RRP9, RSPH1, RSPH4A, RTP4, RTTN, RUBCNL, RUSF1, RWDD2A, RWDD3, RWDD4, S100A13, SAC3D1, SAMM50, SANBR, SAP18, SAP30, SAP30BP, SASS6, SAV1, SCAMP2, SCAND2P, SCARA3, SCARNA13,
SCO1, SCYL2, SDF2, SDR16C5, SEC22C, SEC23A, SEC24C, SEC61B, SEPSECS, SEPTIN7P2, SEPTIN7P9, SERAC1, SERPINB9P1, SETD4, SETDB2, SEZ6L2, SF3B3, SFT2D1, SFXN4, SGO1, SH2B1, SH3BP5L, SHARPIN, SHBG, SHOC2,
SIRAL1, SIRPA, SIRT5, SIX5, SKIC3, SKP2, SLBP, SLC10A3, SLC15A4, SLC16A13, SLC17A5, SLC18B1, SLC1A4, SLC22A4, SLC25A12, SLC25A17, SLC25A25, SLC25A27, SLC25A45, SLC25A46, SLC25A5-AS1, SLC25A53, SLC25A6, SLC26A2, SLC27A6,
SLC2A13, SLC30A6, SLC35A2, SLC35A4, SLC35B1, SLC35E2B, SLC38A12, SLC39A6, SLC41A1, SLC43A2, SLC50A1, SLC5A6, SLC60A2, SLC61A1, SLC66A1, SLC66A3, SLC71A3P, SLC7A11, SLC7A6OS, SLCO3A1, SLIRP, SLIRP-OT1, SLX4, SMAGP, SMARCE1,
SMC2, SMIM11, SMIM15, SMIM26, SMIM7, SMOX, SMPDL3B, SMYD4, SNAPC2, SNF8, SNORA50C, SNORD114-27, SNORD18C, SNORD28, SNORD46, SNORD49A, SNORD58C, SNORD70, SNORD73A, SNORD87, SNRNP200, SNRNP48, SNRPD3, SNRPE, SNX14,
SNX15, SNX17, SNX25, SNX29, SON, SOWAHC, SOWAHD, SOX12, SP2, SPA17, SPAG5, SPAG7, SPAG9, SPAST, SPATA2, SPATA33, SPATA7, SPATS2, SPG21, SPHK1, SPIN2B, SPMIP4, SPOCK3, SPPL2B, SPSB3,
SRSF11, SS18L1, SSBP1, ST3GAL3, ST6GALNAC4, ST6GALNAC6, ST7-AS1, ST7L, STAG3L4, STAMBPL1, STARD9, STAT1, STAT6, STK11IP, STK36, STPG2, STRADB, STRIP2, STRN, STT3A, STT3B, STX2, STX4, SUCLA2, SUGP2,
SUGT1, SULT1A1, SUOX, SUPT3H, SUPT4H1, SUPT5H, SUPT7L, SURF1, SURF2, SUV39H1, SUV39H2, SVEP1, SWT1, SYF2, SYNRG, SYVN1, TADA3, TAF10, TAF12, TAF1A, TAF2, TAF4, TAF7, TAPT1, TARBP2,
TAX1BP3, TBC1D14, TBC1D8, TBC1D8B, TBC1D9B, TBX6, TCEAL3, TCEANC, TCF25, TCIRG1, TCN2, TCP1, TCP11L2, TDRP, TEAD2, TEC, TECPR1, TEF, TEFM, TEKT1, TEN1, TEN1-CDK3, TEP1, TEX22, TEX9,
TFIP11, TGFB1I1, TGIF2-RAB5IF, TGS1, THADA, THAP10, THAP2, THAP4, THAP7, THAP7-AS1, THAP8, THNSL1, THOC1, THOC5, THOC7, THRB, THYN1, TICAM2, TIGAR, TIGD6, TIGD7, TIMELESS, TIMM10B, TIMM44, TIMMDC1,
TINF2, TIPE2, TLCD2, TLE1, TLR3, TM4SF19, TM4SF19-DYNLT2B, TM9SF1, TMA7, TMCO1, TMCO4, TMED1, TMED2, TMED4, TMED8, TMEM116, TMEM120A, TMEM120B, TMEM126B, TMEM127, TMEM128, TMEM138, TMEM147, TMEM161B, TMEM167A,
TMEM169, TMEM186, TMEM192, TMEM203, TMEM230, TMEM234, TMEM250, TMEM267, TMEM39B, TMEM44, TMEM45A, TMEM67, TMEM68, TMEM80, TMEM8B, TMEM94, TMPPE, TMTC2, TMUB2, TMX2, TMX2-CTNND1, TNFAIP8, TNFAIP8L2-SCNM1, TNFRSF19, TNIK,
TNK2, TOB2P1, TOMM6, TOMM70, TOP3A, TOP6BL, TOPBP1, TOR1A, TOR2A, TP53BP1, TP53BP2, TPGS1, TPST2, TRADD, TRAF1, TRAF7, TRAK2, TRAPPC11, TRAPPC13, TRAPPC2B, TRAPPC4, TREM2, TRERF1, TRIAP1, TRIM21,
TRIM25, TRIM3, TRIM41, TRIM69, TRIP4, TRIP6, TRMT5, TRMT61A, TRPT1, TSG101, TSPAN12, TSPAN9, TSR3, TSTD2, TTC22, TTC23L, TTC27, TTC3, TTC8, TTF2, TTK, TTLL13, TTLL3, TUBA1B, TUBA1C,
TUBB2A, TUBB4B, TUBE1, TUBG1, TUBGCP4, TUFM, TUT1, TVP23B, TWNK, TWSG1, TXLNB, TXNDC16, TXNDC17, TYK2, TYRO3, TYW5, UACA, UBA7, UBALD1, UBE2D4, UBE2G2, UBE2L6, UBL5, UBXN2A, UBXN8,
UFL1, UFM1, UFSP1, UHRF1, ULBP1, ULBP2, ULK3, UNC45A, UNC50, UQCC3, UQCR10, UQCR11, URB1-DT, URGCP, USF3, USO1, USP11, USP15, USP2, USP34, USP4, USP5, USPL1, UTP15, UTP4,
UTS2B, VCF1, VCPIP1, VDAC2, VEZT, VIPR1, VMA21, VMP1, VOPP1, VPS11, VPS13B, VPS26B, VPS26C, VPS37C, VPS4B, VTI1A, VWA2, VWA3B, VWA8, WAPL, WASH2P, WASHC2A, WBP11, WDFY3, WDPCP,
WDR18, WDR3, WDR48, WDR55, WDR73, WDR75, WDR77, WFS1, WSB2, XKR8, XPO5, YIPF1, YIPF3, YIPF6, YJU2, YPEL2, YRDC, ZBED3, ZBED5, ZBTB20, ZBTB26, ZBTB3, ZBTB45, ZBTB47, ZBTB49,
ZBTB7B, ZC3H13, ZC3H3, ZC3HAV1L, ZC4H2, ZCCHC17, ZDHHC2, ZDHHC3, ZDHHC5, ZFAND2B, ZFC3H1, ZFP69, ZFP90, ZFTRAF1, ZGPAT, ZGRF1, ZKSCAN4, ZMYND10, ZNF10, ZNF114, ZNF133, ZNF142, ZNF143, ZNF174, ZNF189,
ZNF213, ZNF214, ZNF221, ZNF225, ZNF23, ZNF252P, ZNF252P-AS1, ZNF253, ZNF260, ZNF263, ZNF271P, ZNF286B, ZNF300, ZNF302, ZNF32, ZNF322, ZNF334, ZNF354C, ZNF391, ZNF397, ZNF414, ZNF416, ZNF420, ZNF432, ZNF438,
ZNF444, ZNF45, ZNF461, ZNF471, ZNF474, ZNF48, ZNF486, ZNF487, ZNF488, ZNF490, ZNF527, ZNF530, ZNF544, ZNF547, ZNF555, ZNF559, ZNF565, ZNF566, ZNF571, ZNF573, ZNF576, ZNF582, ZNF584, ZNF592, ZNF597,
ZNF608, ZNF611, ZNF613, ZNF614, ZNF615, ZNF621, ZNF641, ZNF658, ZNF684, ZNF691, ZNF706, ZNF717, ZNF721, ZNF724, ZNF74, ZNF747, ZNF75A, ZNF767P, ZNF775, ZNF777, ZNF780B, ZNF782, ZNF783, ZNF784, ZNF785,
ZNF79, ZNF790, ZNF791, ZNF793, ZNF8, ZNF81, ZNF821, ZNF826P, ZNF837, ZNF843, ZNG1C, ZNG1E, ZNHIT1, ZNRF3, ZPR1, ZRSR2, ZSCAN16, ZSCAN2, ZSCAN22, ZSCAN30, ZSCAN31, ZSCAN32, ZSCAN9, ZXDA, ZZZ3

Gene list: H3K9ac mammary epithelial cell hg19
